L-threonine biosynthetic process
Escherichia coli K-12, Gene Ontology annotations

The chemical reactions and pathways resulting in the formation of L-threonine (2-amino-3-hydroxybutyric acid), a polar, uncharged, essential amino acid found in peptide linkage in proteins.

Identifier: GO:0009088
Synonyms: threonine anabolism; threonine biosynthesis; threonine formation; threonine synthesis
Parent terms: is a L-threonine metabolic process; is a aspartate family amino acid biosynthetic process
Aspect: biological process
Evidence codes: IEA electronic annotation; IMP mutant phenotype; ISS sequence or structural similarity

Genes annotated directly (6):
- asd (aspartate-semialdehyde dehydrogenase): involved in, IEA
- metL (fused aspartate kinase/homoserine dehydrogenase 2): involved in, ISS; IEA
- thrA (fused aspartate kinase/homoserine dehydrogenase 1): involved in, ISS; IEA
- thrB (homoserine kinase): acts upstream of or within, IMP PMID:4148765; IMP PMID:4364333 | involved in, IEA
- thrC (threonine synthase): acts upstream of or within, IMP PMID:4148765; IMP PMID:4364333 | involved in, IEA
- thrL (thr operon leader peptide): involved in, IEA
